ephrin receptor binding
Drosophila melanogaster, Gene Ontology annotations

Binding to an ephrin receptor.

Identifier: GO:0046875
Synonyms: Eph receptor binding
Parent terms: is a signaling receptor binding
Aspect: molecular function
Evidence codes: IBA biological aspect of ancestor; IDA direct assay

Genes annotated directly (1):
- Ephrin (ephrin): enables, IDA PMID:12183373; IBA
